tetrahydrobiopterin metabolic process
Sus scrofa, Gene Ontology annotations

The chemical reactions and pathways involving tetrahydrobiopterin, the reduced form of biopterin (2-amino-4-hydroxy-6-(1,2-dihydroxypropyl)-pteridine). It functions as a hydroxylation coenzyme, e.g. in the conversion of phenylalanine to tyrosine.

Identifier: GO:0046146
Synonyms: 5,6,7,8-tetrahydrobiopterin metabolic process; tetrahydrobiopterin metabolism
Parent terms: is a diol metabolic process; is a pteridine-containing compound metabolic process
Child terms with annotated genes: tetrahydrobiopterin biosynthetic process (8)
Aspect: biological process
Evidence codes: IEA electronic annotation

Genes annotated directly (1):
- GCH1 (GTP cyclohydrolase 1): involved in, IEA

Further genes annotated to more specific terms (7):
A0A8W4FDH0, DHFR, PCBD1, PCBD2, PTS, QDPR, SPR
